Gene list: duplication of bones involving the upper extremities
Species: Homo sapiens
Database: Harmonizome dataset HPO Gene-Disease Associations
Link: http://compbio.charite.de/hpoweb/showterm?id=HP:0009142
Set type: phenotype
Association: gene-phenotype associations by mapping disease genes to disease phenotypes
Measurement: association by data aggregation

Genes (144):
BBS9, DYNC2H1, BBS5, TCTN3, ALX3, SC5D, TFAP2A, FGFR2, TMEM216, TCTN1, RPGRIP1L, FANCD2, DYNC2I2, ARVCF, RAB23, CHD7, ROR2, ARL6, TMEM138, LMBR1, HIRA, KIF7, TTC21B, HOXA13, GPC3,
PIK3R2, BLM, IFT140, LETM1, TMCO1, INPP5E, FGF10, DYNC2I1, TMEM237, NSD2, PIK3R1, ZIC3, PTCH1, CD96, ARL13B, CCDC22, TMEM67, BBS10, GLI3, PHF8, WASHC5, GJB6, SDCCAG8, BMP4, PORCN,
HYLS1, CANT1, DDX59, PDE6D, CHL1, ANKRD11, CEP41, FANCA, SALL1, AHI1, GLI2, BCOR, TTC8, GDF5, FNBP4, CRBN, WNT5A, MKS1, TMEM231, FANCE, MBTPS2, ACOX1, CC2D2A, BHLHA9, WNT7A,
BBS12, TGFBR1, SALL4, B9D1, BBS2, EVC, ZNF423, WDPCP, CPLANE1, UFD1, SMOC1, AKT3, HOXD13, ACTB, CEP290, SEMA3E, SH2B1, B9D2, BBS1, LBR, DHCR7, WDR19, NEK1, EFTUD2, GPC4,
NAA10, NELFA, BMPR1B, SHH, PIK3CA, SETBP1, FLII, RPGRIP1, TWIST1, TBX1, CSPP1, FLNA, GP1BB, CCND2, IFT172, WDR35, ABCA12, FANCC, NPHP1, TFAP2B, EVC2, FLNB, GJA1, BBS7, MIPOL1,
LZTFL1, TBX3, COMT, CNTN4, RPS19, TCTN2, COL2A1, BBIP1, RAI1, FGFR3, OFD1, EFNB1, IFT27, BBS4, MKKS, TBX5, IFT80, ACTG1, TRIM32
